# increased left ventricle weight

Organism: Mus musculus (genes given as human orthologs)
Source: Harmonizome dataset MPO Gene-Phenotype Associations
Set type: phenotype
Association: gene-phenotype associations from phenotyping studies of knockout mice
Measurement: association by various assays depending on phenotype

greater than average weight of the left ventricle compared to the average (Mammalian Phenotype Ontology, MP_0003915)

Genes (18):
NDUFS6 PNPLA2 VDR CSRP3 SMTN EPO MYLK3 IDUA TIMP4 GATA5 TTN COX7A1 NEDD4L PLA2G4A CKM THBS4 ITGB3 NCOR1

Link: http://www.informatics.jax.org/searches/Phat.cgi?id=MP:0003915
